Disease: Friedreich ataxia 1
Species: Xenopus laevis
Database: Alliance of Genome Resources disease annotations
Description: A Friedreich ataxia that has material basis in homozygous or compound heterozygous mutation in FXN on 9q21.1.
Identifier: DOID:0111218
Synonyms: FA1; FRDA; FRDA1; FXN-related disorder; FXN-RELATED DISORDERS
Parent terms: is a Friedreich ataxia
Evidence codes: IEA electronic annotation

Associated genes (1):
- fxn.L (frataxin L homeolog): implicated via orthology, IEA based on FXN (Hsa)
